LUC7L2 (Homo sapiens): relations recorded in curated interaction databases

LUC7L2 interacts with AAR2 (BioGRID) [PMID 28515276]; ABAT (BIND) [PMID 15383276]; ACAD9 (BioGRID) [PMID 32877691]; ACIN1 (IntAct/BioGRID) [PMID 24981860, 26186194, 28514442, 33961781]; ADPRH (BIND) [PMID 15383276]; ADRM1 (BioGRID) [PMID 35831314]; ADSS2 (BIND) [PMID 15383276]; AFG2A (BioGRID) [PMID 34907164]; AIMP2 (IntAct/BioGRID) [PMID 21900206]; ALAS2 (BIND) [PMID 15383276]; ALB (IntAct/BioGRID/HPRD) [PMID 16169070]; ALPL (BIND) [PMID 15383276]; ANKHD1 (BioGRID) [PMID 34133714]; ANTKMT (IntAct/BioGRID/HPRD) [PMID 16169070]; AP2M1 (BioGRID) [PMID 34133714]; APP (BioGRID) [PMID 21832049]; APPBP2 (IntAct/BioGRID) [PMID 25416956, 32296183]; ARFIP1 (BioGRID) [PMID 22863883]; ARHGAP20 (IntAct/BioGRID) [PMID 32203420]; ARHGEF26 (IntAct/BioGRID) [PMID 32203420]; ARIH2 (BioGRID) [PMID 31253590]; ASS1 (BioGRID) [PMID 34907164]; ATF7IP (BIND/IntAct/HPRD) [PMID 15231748]; ATP6V1C1 (BioGRID) [PMID 22863883]; ATRX (IntAct/BioGRID/HPRD) [PMID 16169070].
LUC7L2 interacts with BAP1 (BioGRID) [PMID 35446349]; BARD1 (BioGRID) [PMID 22990118]; BCLAF1 (IntAct/BioGRID) [PMID 26186194, 28514442, 33961781]; BMI1 (IntAct) [PMID 34316702]; BRD3 (BioGRID) [PMID 31753913]; BRD7 (BioGRID) [PMID 30940648]; BTRC (BioGRID) [PMID 37689310]; BZW1 (BioGRID) [PMID 35831314]; C1QBP (IntAct/BioGRID) [PMID 26186194, 28514442, 32877691, 33961781]; C1orf35 (BioGRID) [PMID 34133714]; CADPS (IntAct/HPRD) [PMID 16169070]; CAND1 (IntAct/BioGRID) [PMID 21145461]; CAPZB (BioGRID) [PMID 35271311]; CARS1 (BioGRID) [PMID 22863883]; CASC3 (IntAct/BioGRID) [PMID 26186194, 28514442, 33961781]; CCDC12 (BioGRID) [PMID 26186194]; CCDC14 (BioGRID) [PMID 34079125]; CCDC9 (IntAct/BioGRID) [PMID 26186194, 28514442, 33961781]; CCNF (BioGRID) [PMID 36114006]; CD81 (BioGRID) [PMID 23463506]; CDC37 (IntAct/BioGRID) [PMID 21900206]; CDC40 (IntAct/BioGRID) [PMID 26186194, 28514442, 33961781]; CDK4 (IntAct/BioGRID) [PMID 21900206]; CDK5RAP2 (IntAct/BioGRID/HPRD) [PMID 16169070]; CEP126 (IntAct/BioGRID/HPRD) [PMID 15383276, 16169070].
LUC7L2 interacts with CFAP20 (IntAct/BioGRID) [PMID 24981860]; CFH (BioGRID) [PMID 34943047]; CFTR (IntAct) [PMID 29924966]; CHD3 (IntAct/BioGRID/HPRD) [PMID 16169070]; CHD4 (BioGRID) [PMID 28977666]; CLASRP (IntAct/BioGRID) [PMID 26186194, 28514442, 33961781]; CLK2 (IntAct/BioGRID) [PMID 26186194, 28514442, 33961781]; CLK3 (IntAct/BioGRID) [PMID 26186194, 28514442, 33961781]; CMSS1 (BioGRID) [PMID 33961781]; CNTRL (IntAct/BioGRID) [PMID 26638075]; COP1 (BioGRID) [PMID 37689310]; COPS5 (IntAct/BioGRID) [PMID 21145461]; CPSF6 (DIP/BioGRID) [PMID 24667498, 26186194]; CRBN (BioGRID) [PMID 26990986]; CRY1 (IntAct) [PMID 23133559]; CSNK2A1 (IntAct/BioGRID) [PMID 26186194, 28514442, 33961781]; CSNK2A2 (IntAct/BioGRID) [PMID 26186194, 28514442, 33961781, 35271311]; CSNK2B (BioGRID) [PMID 33961781]; CTNNB1 (BioGRID) [PMID 27684187]; CTTN (BioGRID) [PMID 34907164]; CUL3 (IntAct/BioGRID) [PMID 21145461]; DCAF10 (BioGRID) [PMID 37689310]; DCAF12 (BioGRID) [PMID 37689310]; DCPS (BioGRID) [PMID 29478914]; DDA1 (BioGRID) [PMID 37689310].
LUC7L2 interacts with DDB1 (BioGRID) [PMID 35831314]; DDRGK1 (BioGRID) [PMID 32807901]; DDX46 (IntAct/BioGRID) [PMID 26186194, 28514442]; DDX5 (BioGRID) [PMID 26344197]; DHX8 (BioGRID) [PMID 34133714]; DNAJA1 (BioGRID) [PMID 35831314]; DNAJA2 (BioGRID) [PMID 35831314]; DOCK8 (IntAct/BioGRID) [PMID 32203420]; DOT1L (BioGRID) [PMID 35850772]; DYNC1H1 (BioGRID) [PMID 35831314]; DYNC1I2 (BioGRID) [PMID 35831314]; DYNLT1 (BioGRID) [PMID 28718761]; DZIP1 (IntAct/BioGRID) [PMID 32296183]; E2F4 (BioGRID) [PMID 35253629]; EAF1 (IntAct/BioGRID) [PMID 26186194, 28514442, 33961781]; EFTUD2 (BioGRID) [PMID 28515276]; EGFR (IntAct/BioGRID) [PMID 31980649]; EIF2S2 (BioGRID) [PMID 35831314]; ELAVL1 (BioGRID) [PMID 19322201]; EPS15L1 (BioGRID) [PMID 34907164]; ESR1 (BioGRID) [PMID 33731348]; ESR2 (BioGRID) [PMID 29509190]; EXOC1 (IntAct/BioGRID) [PMID 17043677, 31413325]; EZH2 (BioGRID) [PMID 24457600, 36517590]; FAM98A (BioGRID) [PMID 26186194].
LUC7L2 interacts with FBP1 (BioGRID) [PMID 32041737]; FHIP2A (IntAct) [PMID 34882091]; FLNA (BioGRID) [PMID 35831314]; FOLR1 (BioGRID) [PMID 34185411]; FOXA1 (BioGRID) [PMID 27926873]; FOXC1 (BioGRID) [PMID 34551306]; FTH1 (IntAct/BioGRID) [PMID 28514442]; FTL (IntAct/BioGRID) [PMID 26186194, 28514442, 33961781]; FXR1 (IntAct/BioGRID/HPRD) [PMID 16169070, 21653829]; GABARAPL2 (IntAct) [PMID 20562859]; GADD45G (BIND/IntAct/BioGRID/HPRD) [PMID 15383276, 21900206]; GATA4 (BioGRID) [PMID 35182466]; GPATCH8 (IntAct/BioGRID) [PMID 26186194, 28514442, 33961781]; GPS1 (BioGRID) [PMID 35831314]; GRB2 (IntAct) [PMID 12577067]; GSK3B (IntAct/BioGRID) [PMID 21900206]; GSPT1 (BioGRID) [PMID 35831314]; H4C1 (BioGRID) [PMID 30804502]; H4C11 (BioGRID) [PMID 30804502]; H4C12 (BioGRID) [PMID 30804502]; H4C13 (BioGRID) [PMID 30804502]; H4C14 (BioGRID) [PMID 30804502]; H4C15 (BioGRID) [PMID 30804502]; H4C16 (BioGRID) [PMID 30804502]; H4C2 (BioGRID) [PMID 30804502].
LUC7L2 interacts with H4C3 (BioGRID) [PMID 30804502]; H4C4 (BioGRID) [PMID 30804502]; H4C5 (BioGRID) [PMID 30804502]; H4C6 (BioGRID) [PMID 30804502]; H4C8 (BioGRID) [PMID 30804502]; H4C9 (BioGRID) [PMID 30804502]; HAP1 (BioGRID) [PMID 15383276]; HDAC4 (BioGRID) [PMID 27684187]; HDHD2 (HPRD) [PMID 16169070]; HDLBP (BioGRID) [PMID 36244648]; HERC2 (BioGRID) [PMID 29511261]; HNF4A (BIND) [PMID 14988562]; HNRNPA2B1 (DIP) [PMID 24667498]; HNRNPH1 (BioGRID) [PMID 26760575]; HNRNPM (BioGRID) [PMID 34907164]; HNRNPR (BioGRID) [PMID 26344197]; HOXA1 (IntAct/BioGRID) [PMID 21653829]; HSPA4L (BioGRID) [PMID 22863883]; HSPA5 (BioGRID) [PMID 35831314]; HTT (IntAct) [PMID 32814053]; HUWE1 (BioGRID) [PMID 25147182]; IK (IntAct/BioGRID) [PMID 26186194, 28514442]; IKBKG (IntAct/BioGRID) [PMID 20098747]; INO80B (BioGRID) [PMID 28561026]; IQGAP1 (BioGRID) [PMID 35831314].
LUC7L2 interacts with ISY1 (IntAct/BioGRID) [PMID 28514442]; ITFG1 (BioGRID) [PMID 25437307]; ITPRID2 (IntAct/BioGRID/HPRD) [PMID 16169070]; IVNS1ABP (BioGRID) [PMID 22863883]; JMJD6 (IntAct/DIP/BioGRID) [PMID 21555454, 24667498, 26186194, 28514442, 33961781]; JUN (IntAct) [PMID 25609649]; KHDRBS1 (BioGRID) [PMID 35831314]; KIN (BioGRID) [PMID 24140279]; KLHL20 (IntAct/BioGRID/HPRD) [PMID 16169070]; KRT19 (BioGRID) [PMID 34907164]; LARP1 (IntAct/BioGRID) [PMID 26186194, 28514442]; LARP1B (BioGRID) [PMID 26186194]; LARP7 (BioGRID) [PMID 26186194]; LBR (BioGRID) [PMID 33961781]; LGI3 (BioGRID) [PMID 34133714]; LPL (IntAct/BioGRID/HPRD) [PMID 16169070]; LRPAP1 (BioGRID) [PMID 24981860]; LRRFIP1 (BioGRID) [PMID 35831314]; LRRK2 (IntAct) [PMID 31046837]; LUC7L (IntAct/BioGRID) [PMID 26186194, 28514442, 33961781, 34133714]; LUC7L3 (IntAct/BioGRID) [PMID 24981860, 26186194, 35831314]; MAN2A2 (IntAct/BioGRID/HPRD) [PMID 16169070]; MAN2B1 (BioGRID) [PMID 22863883]; MAP1LC3B (IntAct/BioGRID/HPRD) [PMID 16169070, 20562859, 21900206]; MAP2K2 (IntAct/BioGRID) [PMID 32707033].
LUC7L2 interacts with MAPT (IntAct) [PMID 35063084]; MCUR1 (BioGRID) [PMID 34907164]; MEOX2 (BioGRID) [PMID 32296183]; MEPCE (IntAct/BioGRID) [PMID 17643375, 26186194, 28514442, 33961781]; MICALL2 (BioGRID) [PMID 36307841]; MKRN1 (IntAct/BioGRID) [PMID 26186194, 28514442]; MKRN2 (BioGRID) [PMID 26186194]; MOB1A (BioGRID) [PMID 37536630]; MOB1B (BioGRID) [PMID 37536630]; MOB4 (BioGRID) [PMID 37536630]; MOV10 (IntAct/BioGRID) [PMID 26186194, 28514442, 33961781]; MRFAP1 (BioGRID) [PMID 33961781]; MRPS27 (BioGRID) [PMID 35831314]; MRRF (BioGRID) [PMID 32877691]; MTHFD1 (BioGRID) [PMID 35831314]; MTRES1 (BioGRID) [PMID 32877691]; MYC (BioGRID) [PMID 36424410]; MYCN (BioGRID) [PMID 35013218]; MYH9 (BioGRID) [PMID 35831314]; MYLK4 (IntAct/BioGRID) [PMID 32707033]; NAA25 (BioGRID) [PMID 33961781]; NAP1L5 (IntAct/BioGRID/HPRD) [PMID 16169070]; NASP (IntAct/BioGRID/HPRD) [PMID 16169070]; NAT9 (IntAct/BioGRID/HPRD) [PMID 16169070]; NCBP1 (IntAct) [PMID 32960270].
LUC7L2 interacts with NCBP3 (IntAct/BioGRID) [PMID 26186194, 28514442, 32960270, 33961781]; NDEL1 (IntAct/BioGRID) [PMID 17043677, 31413325]; NDUFA4L2 (IntAct/BioGRID/HPRD) [PMID 16169070]; NEDD4 (BioGRID) [PMID 19953087]; NEK7 (IntAct/BioGRID) [PMID 32707033]; NFYA (IntAct/BioGRID) [PMID 25416956, 31515488, 32296183]; NKAP (IntAct/BioGRID/HPRD) [PMID 16169070, 26186194]; NOP56 (BioGRID) [PMID 12777385]; NR2C2 (BioGRID) [PMID 30463901]; NSF (IntAct/BioGRID/HPRD) [PMID 16169070]; NTRK1 (BioGRID) [PMID 25921289]; NUDT21 (BioGRID) [PMID 24981860]; NUP43 (BioGRID) [PMID 32344865, 37689310]; NUTF2 (IntAct/BioGRID/HPRD) [PMID 16169070]; OASL (IntAct/BioGRID) [PMID 30833792]; OFD1 (IntAct/BioGRID/HPRD) [PMID 16169070]; OGT (BioGRID) [PMID 32994395]; OTUB1 (IntAct/BioGRID) [PMID 26752685]; PABPC1 (BioGRID) [PMID 26344197]; PABPC3 (BioGRID) [PMID 34907164]; PABPC4 (BioGRID) [PMID 26186194, 26344197]; PAIP1 (BioGRID) [PMID 26186194]; PAIP2B (IntAct/BioGRID) [PMID 26186194, 28514442, 33961781]; PARN (BioGRID) [PMID 33961781]; PAXIP1 (BioGRID) [PMID 22990118].
LUC7L2 interacts with PBDC1 (BioGRID) [PMID 22863883]; PBK (BioGRID) [PMID 35831314]; PCBP1 (BioGRID) [PMID 27684187]; PCNA (BioGRID) [PMID 35831314]; PDPK1 (IntAct/BioGRID) [PMID 21900206]; PEA15 (IntAct/BioGRID/HPRD) [PMID 16169070]; PGAM5 (BioGRID) [PMID 34907164]; PHAX (BioGRID) [PMID 35831314]; PHB1 (BioGRID) [PMID 27025967]; PIH1D1 (BioGRID) [PMID 28515276]; PIK3R3 (IntAct/BioGRID) [PMID 21900206]; PIP4K2A (BioGRID) [PMID 24981860]; PLEKHA4 (BioGRID) [PMID 31091453]; PNN (IntAct/BioGRID) [PMID 26186194, 28514442, 33961781]; PPIE (BioGRID) [PMID 27684187]; PPIL4 (IntAct/BioGRID) [PMID 24981860, 28514442]; PPP1R10 (BioGRID) [PMID 24981860]; PPP6R3 (BioGRID) [PMID 35831314]; PRKN (BioGRID) [PMID 32929329, 35256949, 35509820]; PRMT1 (BioGRID) [PMID 34728620]; PRP4K (BioGRID) [PMID 26186194]; PRPF38A (BioGRID) [PMID 34133714]; PRPF6 (BioGRID) [PMID 26344197]; PRPF8 (BioGRID) [PMID 26344197, 28515276]; PSMB6 (BioGRID) [PMID 35831314].
LUC7L2 interacts with PSMD10 (BioGRID) [PMID 35831314]; PTCD3 (IntAct/BioGRID/HPRD) [PMID 16169070]; PTN (IntAct/BioGRID/HPRD) [PMID 16169070]; PUS7 (BioGRID) [PMID 33961781]; RAF1 (BioGRID) [PMID 36244648]; RBBP4 (BioGRID) [PMID 35831314, 37689310]; RBBP7 (BioGRID) [PMID 35831314, 37689310]; RBM22 (BioGRID) [PMID 26186194]; RBM39 (BioGRID) [PMID 16051665]; RBM8A (BioGRID) [PMID 26344197]; RC3H1 (BioGRID) [PMID 26170170, 30209976]; RC3H2 (BioGRID) [PMID 30209976]; RECQL4 (BioGRID) [PMID 29229926]; RHOA (BioGRID) [PMID 34133714]; RIOK1 (BioGRID) [PMID 21081503]; RNF113A (BioGRID) [PMID 35819319]; RNF2 (BioGRID) [PMID 24457600]; RNPS1 (IntAct/BioGRID) [PMID 17353931, 26186194, 26344197, 28514442, 33961781]; RPAP3 (BioGRID) [PMID 28561026]; RPL15 (BioGRID) [PMID 22939629]; RPL18 (BioGRID) [PMID 34907164]; RPL18A (BioGRID) [PMID 22939629, 34907164]; RPL19 (BioGRID) [PMID 22939629]; RPL22 (BioGRID) [PMID 26344197]; RPL27 (BioGRID) [PMID 34907164].
LUC7L2 interacts with RPL7A (BioGRID) [PMID 22939629]; RPLP0P6 (BioGRID) [PMID 22939629]; RPP30 (HPRD) [PMID 16169070]; RPS16 (BioGRID) [PMID 34907164]; RPS23 (BioGRID) [PMID 34907164]; RPS4X (BioGRID) [PMID 22939629]; RPS6KB2 (BioGRID) [PMID 35271311]; RPS9 (BioGRID) [PMID 34907164]; RRP1B (IntAct/BioGRID) [PMID 19710015]; RTN1 (BioGRID) [PMID 35831314]; RUVBL1 (BioGRID) [PMID 35831314]; RUVBL2 (BioGRID) [PMID 35831314]; SAT1 (IntAct/BioGRID/HPRD) [PMID 16169070]; SBDS (BioGRID) [PMID 33961781]; SCAF11 (IntAct/BioGRID) [PMID 26186194, 28514442, 33961781]; SCYL1 (BioGRID) [PMID 35271311]; SETDB1 (IntAct/BioGRID) [PMID 21900206]; SF3A1 (BioGRID) [PMID 26186194]; SF3B3 (BioGRID) [PMID 26344197]; SFN (BioGRID) [PMID 17361185]; SHMT2 (BioGRID) [PMID 22863883]; SLC15A3 (IntAct/BioGRID) [PMID 30833792]; SLC16A11 (IntAct) [PMID 28666119]; SMC4 (BioGRID) [PMID 35831314]; SNAI1 (BioGRID) [PMID 29331416].
LUC7L2 interacts with SNIP1 (BioGRID) [PMID 30404004]; SNRNP200 (BioGRID) [PMID 26344197]; SNRNP27 (IntAct/BioGRID) [PMID 26186194, 28514442]; SNRNP48 (BioGRID) [PMID 34133714]; SNRNP70 (BioGRID) [PMID 26186194, 26344197]; SNRPD1 (BioGRID) [PMID 26344197]; SNRPD2 (BioGRID) [PMID 22939629, 26344197]; SNRPD3 (BioGRID) [PMID 26344197]; SNRPE (BioGRID) [PMID 26344197]; SNW1 (IntAct/BioGRID) [PMID 20467437, 26186194, 28514442]; SOCS4 (BioGRID) [PMID 16169070]; SQSTM1 (BioGRID) [PMID 34907164]; SREK1 (BioGRID) [PMID 26186194]; SRPK1 (IntAct/BioGRID) [PMID 23602568, 26186194, 28514442, 32707033, 33961781]; SRPK2 (IntAct/BioGRID) [PMID 23602568, 26186194, 28514442, 32707033, 33961781, 34133714]; SRPK3 (IntAct/BioGRID) [PMID 32707033]; SRRM2 (IntAct/BioGRID) [PMID 28514442]; SRRM4 (IntAct/BioGRID) [PMID 32296183, 34133714]; SRRT (BioGRID) [PMID 26186194]; SRSF1 (IntAct/BioGRID) [PMID 26186194, 28514442, 33961781]; SRSF10 (IntAct/BioGRID) [PMID 26186194, 28514442, 33961781]; SRSF11 (BioGRID) [PMID 26344197]; SRSF12 (IntAct/BioGRID) [PMID 26186194, 28514442, 33961781]; SRSF6 (IntAct/BioGRID) [PMID 25416956, 31515488, 32296183]; SRSF7 (IntAct/BioGRID) [PMID 25416956, 26186194, 31515488, 32296183].
LUC7L2 interacts with SRSF8 (IntAct/BioGRID) [PMID 26186194, 28514442, 33961781, 34133714]; STAT3 (BioGRID) [PMID 22863883]; STAU1 (BioGRID) [PMID 23125841, 30948266]; STK24 (BioGRID) [PMID 33961781]; STRAP (BioGRID) [PMID 35831314]; SUZ12 (BioGRID) [PMID 24457600]; SVIL (IntAct/BioGRID/HPRD) [PMID 16169070]; SYNCRIP (BioGRID) [PMID 26344197]; TAF6 (BioGRID) [PMID 35831314]; TARDBP (BioGRID) [PMID 20020773]; THRAP3 (IntAct/BioGRID) [PMID 26186194, 28514442, 33961781, 35831314]; TIA1 (BioGRID) [PMID 26344197]; TP53 (DIP) [PMID 24667498]; TRA2A (IntAct/BioGRID) [PMID 26186194, 28514442, 33961781]; TRA2B (IntAct/BioGRID) [PMID 26186194, 28514442, 33961781]; TRIM25 (BioGRID) [PMID 29117863]; TRIM37 (BioGRID) [PMID 32908313]; TRIM67 (BioGRID) [PMID 36215168]; TSFM (BioGRID) [PMID 32877691]; U2AF1 (BioGRID) [PMID 26344197]; U2AF2 (BioGRID) [PMID 26186194, 26344197, 35831314]; UBE2I (BioGRID) [PMID 34133714]; UBE2O (IntAct/BioGRID) [PMID 26186194, 28514442, 33961781, 36273042]; UBR5 (BioGRID) [PMID 31365120]; UFL1 (BioGRID) [PMID 32807901].
LUC7L2 interacts with UHRF2 (BioGRID) [PMID 27114453]; ULK2 (IntAct/BioGRID) [PMID 16169070]; UNC119 (IntAct/BioGRID/HPRD) [PMID 16169070]; USP14 (BioGRID) [PMID 30425250]; VAPA (BioGRID) [PMID 34079125]; VARS1 (BioGRID) [PMID 35831314]; VAT1 (BioGRID) [PMID 35831314]; VAV3 (IntAct/BioGRID) [PMID 32203420]; VIRMA (BioGRID) [PMID 29507755]; WASHC3 (IntAct/BioGRID/HPRD) [PMID 16169070]; WEE2-AS1 (BioGRID) [PMID 36168628]; YWHAG (IntAct/BioGRID/HPRD) [PMID 15324660, 17353931]; YWHAQ (IntAct/BioGRID) [PMID 17353931, 34907164]; ZC3H14 (IntAct/BioGRID) [PMID 26186194, 28514442, 33961781]; ZC3H18 (IntAct/BioGRID) [PMID 26186194, 28514442, 29298432, 33961781]; ZCCHC10 (IntAct/BioGRID/HPRD) [PMID 16169070]; ZNF593 (BioGRID) [PMID 33961781]; ZRANB1 (BioGRID) [PMID 35944360]; ZRANB2 (IntAct/BioGRID) [PMID 24981860, 26186194, 28514442, 33961781]; ZRSR2 (IntAct/BioGRID) [PMID 32296183, 34133714].
LUC7L2 is in a complex with ACTA2 (CORUM) [PMID 12777385]; ACTG2 (CORUM) [PMID 12777385]; BRIX1 (CORUM) [PMID 12777385]; DDX21 (CORUM) [PMID 12777385]; DHX9 (CORUM) [PMID 12777385]; EBNA1BP2 (CORUM) [PMID 12777385]; EEF1A1 (CORUM) [PMID 12777385]; EEF2 (CORUM) [PMID 12777385]; FBL (CORUM) [PMID 12777385]; GNL3 (CORUM) [PMID 12777385]; H1-10 (CORUM) [PMID 12777385]; H1-3 (CORUM) [PMID 12777385]; H2BC14 (CORUM) [PMID 12777385]; HNRNPA1 (CORUM) [PMID 12777385]; HNRNPM (CORUM) [PMID 12777385]; HNRNPU (CORUM) [PMID 12777385]; IGF2BP1 (CORUM) [PMID 12777385]; ILF2 (CORUM) [PMID 12777385]; ILF3 (CORUM) [PMID 12777385]; LYAR (CORUM) [PMID 12777385]; MYBBP1A (CORUM) [PMID 12777385]; NAP1L1 (CORUM) [PMID 12777385]; NCL (CORUM) [PMID 12777385]; NOLC1 (CORUM) [PMID 12777385]; NOP56 (CORUM) [PMID 12777385].
LUC7L2 is in a complex with NOP58 (CORUM) [PMID 12777385]; NPM1 (CORUM) [PMID 12777385]; PWP1 (CORUM) [PMID 12777385]; RBM28 (CORUM) [PMID 12777385]; RPL10 (CORUM) [PMID 12777385]; RPL10A (CORUM) [PMID 12777385]; RPL11 (CORUM) [PMID 12777385]; RPL12 (CORUM) [PMID 12777385]; RPL13 (CORUM) [PMID 12777385]; RPL13A (CORUM) [PMID 12777385]; RPL14 (CORUM) [PMID 12777385]; RPL15 (CORUM) [PMID 12777385]; RPL17 (CORUM) [PMID 12777385]; RPL18 (CORUM) [PMID 12777385]; RPL18A (CORUM) [PMID 12777385]; RPL19 (CORUM) [PMID 12777385]; RPL21 (CORUM) [PMID 12777385]; RPL22 (CORUM) [PMID 12777385]; RPL23 (CORUM) [PMID 12777385]; RPL23A (CORUM) [PMID 12777385]; RPL24 (CORUM) [PMID 12777385]; RPL26 (CORUM) [PMID 12777385]; RPL27 (CORUM) [PMID 12777385]; RPL27A (CORUM) [PMID 12777385]; RPL28 (CORUM) [PMID 12777385].
LUC7L2 is in a complex with RPL29 (CORUM) [PMID 12777385]; RPL3 (CORUM) [PMID 12777385]; RPL30 (CORUM) [PMID 12777385]; RPL31 (CORUM) [PMID 12777385]; RPL32 (CORUM) [PMID 12777385]; RPL35 (CORUM) [PMID 12777385]; RPL35A (CORUM) [PMID 12777385]; RPL36 (CORUM) [PMID 12777385]; RPL36A (CORUM) [PMID 12777385]; RPL37A (CORUM) [PMID 12777385]; RPL39 (CORUM) [PMID 12777385]; RPL4 (CORUM) [PMID 12777385]; RPL5 (CORUM) [PMID 12777385]; RPL6 (CORUM) [PMID 12777385]; RPL7 (CORUM) [PMID 12777385]; RPL7A (CORUM) [PMID 12777385]; RPL8 (CORUM) [PMID 12777385]; RPL9 (CORUM) [PMID 12777385]; RPL9P7 (CORUM) [PMID 12777385]; RPL9P8 (CORUM) [PMID 12777385]; RPLP0 (CORUM) [PMID 12777385]; RPLP1 (CORUM) [PMID 12777385]; RPLP2 (CORUM) [PMID 12777385]; RPS11 (CORUM) [PMID 12777385]; RPS12 (CORUM) [PMID 12777385].
LUC7L2 is in a complex with RPS13 (CORUM) [PMID 12777385]; RPS14 (CORUM) [PMID 12777385]; RPS15 (CORUM) [PMID 12777385]; RPS15A (CORUM) [PMID 12777385]; RPS16 (CORUM) [PMID 12777385]; RPS17 (CORUM) [PMID 12777385]; RPS18 (CORUM) [PMID 12777385]; RPS2 (CORUM) [PMID 12777385]; RPS23 (CORUM) [PMID 12777385]; RPS24 (CORUM) [PMID 12777385]; RPS29 (CORUM) [PMID 12777385]; RPS3A (CORUM) [PMID 12777385]; RPS6 (CORUM) [PMID 12777385]; RPS7 (CORUM) [PMID 12777385]; RPS8 (CORUM) [PMID 12777385]; RPS9 (CORUM) [PMID 12777385]; RSL1D1 (CORUM) [PMID 12777385]; SCYL2 (CORUM) [PMID 12777385]; SLC25A5 (CORUM) [PMID 12777385]; SNU13 (CORUM) [PMID 12777385]; SRP14 (CORUM) [PMID 12777385]; SRPK1 (CORUM) [PMID 12777385]; TCOF1 (CORUM) [PMID 12777385]; TOP1 (CORUM) [PMID 12777385]; TUBA1A (CORUM) [PMID 12777385].
LUC7L2 is in a complex with TUBB1 (CORUM) [PMID 12777385]; TUFM (CORUM) [PMID 12777385]; U2AF1 (CORUM) [PMID 12777385]; U2AF2 (CORUM) [PMID 12777385]; YBX1 (CORUM) [PMID 12777385].